# fundus albipunctatus

Organism: Homo sapiens
Source: GenCC gene-disease validity submissions

Genes (4):
- PRPH2 (peripherin 2): strong (autosomal dominant, Labcorp Genetics (formerly Invitae)) PMID:8485575
- RDH5 (retinol dehydrogenase 5): definitive (semidominant, Ambry Genetics); strong (autosomal recessive, Labcorp Genetics (formerly Invitae)) PMID:6975055 PMID:10369264; supportive (autosomal dominant, Orphanet) PMID:22736946 PMID:25820994; definitive (autosomal recessive, G2P) PMID:10369264 PMID:10617778; 2 more
- RHO (rhodopsin): limited (unknown, Labcorp Genetics (formerly Invitae)) PMID:8554077
- RLBP1 (retinaldehyde binding protein 1): strong (autosomal recessive, Labcorp Genetics (formerly Invitae)) PMID:9326942 PMID:11301032; supportive (autosomal dominant, Orphanet) PMID:21447491

Identifier: MONDO:0007639
